Organism: Homo sapiens
Source: Gene Ontology annotations
Aspect: biological process
Evidence codes: IMP mutant phenotype

Genes annotated directly (9):
- ABCG2 (ATP binding cassette subfamily G member 2 (JR blood group)): involved in, IMP PMID:18834626; IMP PMID:19503597; IMP PMID:20053405
- CARMIL1 (capping protein regulator and myosin 1 linker 1): involved in, IMP PMID:19503597; IMP PMID:24318514
- GCKR (glucokinase regulator): involved in, IMP PMID:19503597
- SLC16A9 (solute carrier family 16 member 9): involved in, IMP PMID:19503597
- SLC17A1 (solute carrier family 17 member 1): involved in, IMP PMID:19503597
- SLC17A3 (solute carrier family 17 member 3): involved in, IMP PMID:18834626; IMP PMID:20053405; IMP PMID:20162743
- SLC22A11 (solute carrier family 22 member 11): involved in, IMP PMID:19503597
- SLC22A12 (solute carrier family 22 member 12): involved in, IMP PMID:19503597
- SLC2A9 (solute carrier family 2 member 9): involved in, IMP PMID:18834626; IMP PMID:19503597; IMP PMID:20053405

Further genes annotated to more specific terms (3):
URAD, PNP, PRPS1

GO term: urate metabolic process
The chemical reactions and pathways involving urate, the anion of uric acid, 2,6,8-trioxypurine, the end product of purine metabolism in certain mammals and the main excretory product in uricotelic animals.
Identifier: GO:0046415
Synonyms: urate metabolism
Parent terms: is a small molecule metabolic process; is a purine-containing compound metabolic process
Child terms with annotated genes: urate catabolic process (1); urate biosynthetic process (2)
